Relations of Homo sapiens DENND2C in curated interaction databases, through Pathway Commons

DENND2C interacts with ARHGAP42 (IntAct/BioGRID) [PMID 28514442, 33961781]; H2BC9 (IntAct/BioGRID) [PMID 30021884]; HID1 (IntAct/BioGRID) [PMID 28514442, 33961781]; KCNE3 (BioGRID) [PMID 33961781]; LYN (BioGRID) [PMID 23503679]; MIB1 (BioGRID) [PMID 31462741]; RHOB (BioGRID) [PMID 34079125]; WFS1 (IntAct) [PMID 32814053]; YES1 (IntAct/BioGRID) [PMID 32296183]; YWHAB (IntAct/BioGRID) [PMID 28514442, 33961781]; YWHAG (IntAct/BioGRID) [PMID 28514442, 33961781]; YWHAH (IntAct/BioGRID) [PMID 28514442, 33961781]; YWHAQ (IntAct/BioGRID) [PMID 28514442, 33961781].